# GNRH1

Organism: Homo sapiens
Source: miEAA, miRTarBase mature

microRNAs (2):
- hsa-miR-192-5p
- hsa-miR-215-5p
